Organism: Mus musculus
Source: Gene Ontology annotations
Aspect: biological process
Evidence codes: IMP mutant phenotype

Genes annotated directly (2):
- Bmpr2 (bone morphogenetic protein receptor type 2): involved in, IMP PMID:12441304; IMP PMID:19409885
- Nfatc1 (nuclear factor of activated T cells, cytoplasmic, calcineurin dependent 1): involved in, IMP (part of heart valve development; occurs in secondary heart field) PMID:22300732

Further genes annotated to more specific terms (40):
Adamts19, Adamts5, Axin2, Bmp2, Bmp4, Dll4, Efna1, Eln, Emilin1, Gata3, Gata4, Gata5, Gja5, Hey1, Hey2, Heyl, Jag1, Nos3, Notch1, Notch2, Pcdha9, Rb1, Rbpj, Rhoa, Robo1,
Robo2, Slit2, Slit3, Smad2, Smad6, Sox9, Stra6, Tbx20, Tgfb1, Tgfb2, Tgfbr2, Tie1, Tnfrsf1a, Tnfrsf1b, Twist1

GO term: semi-lunar valve development
The process whose specific outcome is the progression of a semi-lunar valve over time, from its formation to the mature structure.
Identifier: GO:1905314
Synonyms: semilunar valve development; semilunar valves development
Parent terms: is a heart valve development
Child terms with annotated genes: aortic valve development (36); pulmonary valve development (24)
